Set: MP_CAUDAL_BODY_TRUNCATION
Species: Mus musculus
Database: MSigDB 2026.2.Mm, Mammalian Phenotype Ontology
Description: caudal part of body truncated; typically with the rostral portion of the body relatively normal
Exact source: MP:0004073

Members (52):
- Mpi (mannose phosphate isomerase)
- Cep164 (centrosomal protein 164)
- Med12 (mediator complex subunit 12)
- Cnot9 (CCR4-NOT transcription complex, subunit 9)
- T (brachyury, T-box transcription factor T)
- Ptpn11 (protein tyrosine phosphatase, non-receptor type 11)
- Dlg3 (discs large MAGUK scaffold protein 3)
- Porcn (porcupine O-acyltransferase)
- Rnaseh2b (ribonuclease H2, subunit B)
- Smad1 (SMAD family member 1)
- Amn (amnionless)
- Dad1 (defender against cell death 1)
- Itga5 (integrin alpha 5 (fibronectin receptor alpha))
- Ncstn (nicastrin)
- Dact1 (dishevelled-binding antagonist of beta-catenin 1)
- Dnaaf2 (dynein, axonemal assembly factor 2)
- Ror2 (receptor tyrosine kinase-like orphan receptor 2)
- Wnt3a (WNT family member 3A)
- Tmed2 (transmembrane p24 trafficking protein 2)
- Ripply2 (ripply transcriptional repressor 2)
- Cyp26a1 (cytochrome P450, family 26, subfamily a, polypeptide 1)
- Kif3a (kinesin family member 3A)
- Ccdc160 (coiled-coil domain containing 160)
- Dll1 (delta like canonical Notch ligand 1)
- Rps6ka6 (ribosomal protein S6 kinase A6)
- Paxip1 (PAX interacting (with transcription-activation domain) protein 1)
- Kdm6a (lysine (K)-specific demethylase 6A)
- Mib1 (MIB E3 ubiquitin protein ligase 1)
- Numb (NUMB endocytic adaptor protein)
- Poglut1 (protein O-glucosyltransferase 1)
- Nr6a1 (nuclear receptor subfamily 6, group A, member 1)
- Csk (c-src tyrosine kinase)
- Aldh1a2 (aldehyde dehydrogenase family 1, subfamily A2)
- Foxb1 (forkhead box B1)
- Cdx2 (caudal type homeobox 2)
- Tmem132a (transmembrane protein 132A)
- Zic3 (zinc finger protein of the cerebellum 3)
- Rad51d (RAD51 paralog D)
- Fgfr1 (fibroblast growth factor receptor 1)
- Gdf11 (growth differentiation factor 11)
- Gt(ROSA)26Sor (gene trap ROSA 26, Philippe Soriano)
- Rpl10a (ribosomal protein L10A)
- Lfng (LFNG O-fucosylpeptide 3-beta-N-acetylglucosaminyltransferase)
- Sp8 (trans-acting transcription factor 8)
- Ddx6 (DEAD-box helicase 6)
- Psen1 (presenilin 1)
- Dnm1l (dynamin 1-like)
- Supt20 (SPT20 SAGA complex component)
- Tcf15 (transcription factor 15)
- Cep20 (centrosomal protein 20)
- Rdh10 (retinol dehydrogenase 10 (all-trans))
- Hira (histone cell cycle regulator)
